Disease: Friedreich ataxia
Species: Homo sapiens
Database: Orphanet rare diseases and associated genes
Description: Friedreich ataxia (FRDA) is an inherited neurodegenerative disorder classically characterized by progressive gait and limb ataxia, dysarthria, dysphagia, oculomotor dysfunction, loss of deep tendon reflexes, pyramidal tract signs, scoliosis, and in some, cardiomyopathy, diabetes mellitus, visual loss and defective hearing.
Identifier: ORPHA:95
Parent terms: is a Syndrome associated with hypertrophic cardiomyopathy; is a Neurometabolic disease; is a Cerebellar ataxia with peripheral neuropathy; is a Autosomal recessive degenerative and progressive cerebellar ataxia; is a Rare genetic brainstem or cerebellar disorder with ophthalmic involvement as a major feature; is a Rare brainstem or cerebellar disorder with ophthalmic involvement as a major feature

Associated genes (1):
- FXN (frataxin): disease-causing germline mutation(s) (loss of function), PMID:21776984
